Organism: Sus scrofa
Source: Gene Ontology annotations
Aspect: biological process
Further genes annotated only to more specific terms: 493
Evidence codes: IBA biological aspect of ancestor; IEA electronic annotation; ISS sequence or structural similarity

Genes annotated directly (3):
- LRP2 (LDL receptor related protein 2): involved in, IEA; ISS
- TRPM4 (transient receptor potential cation channel subfamily M member 4): involved in, IBA
- TRPM5 (transient receptor potential cation channel subfamily M member 5): involved in, IBA; IEA

Genes annotated directly: involved in, IEA (28):
- SLC11A1 (solute carrier family 11 member 1)
- TRPM6 (transient receptor potential cation channel subfamily M member 6)
- SLC39A10 (solute carrier family 39 member 10)
- SLC39A8 (solute carrier family 39 member 8)
- SLC41A2 (solute carrier family 41 member 2)
- TMEM43 (transmembrane protein 43)
- TRPM8 (transient receptor potential cation channel subfamily M member 8)
- SLC41A1 (solute carrier family 41 member 1)
- SLC39A13 (solute carrier family 39 member 13)
- SLC39A11 (solute carrier family 39 member 11)
- KCNU1 (potassium calcium-activated channel subfamily U member 1)
- SLC39A12 (solute carrier family 39 member 12)
- SLC11A2 (solute carrier family 11 member 2)
- SLC39A14 (solute carrier family 39 member 14)
- KCNJ1 (potassium inwardly rectifying channel subfamily J member 1)
- SLC41A3 (solute carrier family 41 member 3)
- KCNJ15 (potassium inwardly rectifying channel subfamily J member 15)
- NDFIP2 (Nedd4 family interacting protein 2)
- SLC39A5 (solute carrier family 39 member 5)
- SLC39A2 (solute carrier family 39 member 2)
- SLC39A9 (solute carrier family 39 member 9)
- NDFIP1 (Nedd4 family interacting protein 1)
- SLC39A7 (solute carrier family 39 member 7)
- KCNJ10 (potassium inwardly rectifying channel subfamily J member 10)
- SLC39A6 (solute carrier family 39 member 6)
- SLC39A1 (solute carrier family 39 member 1)
- TRPM7 (transient receptor potential cation channel subfamily M member 7)
- SLC39A4 (solute carrier family 39 member 4)

GO term: metal ion transport
The directed movement of metal ions, any metal ion with an electric charge, into, out of or within a cell, or between cells, by means of some agent such as a transporter or pore.
Identifier: GO:0030001
Parent terms: is a monoatomic cation transport
Child terms with annotated genes: transition metal ion transport (79); potassium ion transport (157); sodium ion transport (147); calcium ion transport (203); lithium ion transport (1); magnesium ion transport (21)
